heat sensitivity: increased (part 4 of 10)
Saccharomyces cerevisiae S288C, Saccharomyces Genome Database phenotype annotations

Sensitivity to temperatures that are higher than optimal growth temperature.

Child terms with annotated genes: heat sensitivity: increased (hydrogen peroxide) (1); heat sensitivity: increased (2-deoxy-D-glucose) (1); heat sensitivity: increased (ricinoleic acid) (1); heat sensitivity: increased (glycerol) (1); heat sensitivity: increased ((1->6)-beta-D-glucan) (1); heat sensitivity: increased (glucitol) (1); heat sensitivity: increased (radicicol) (1)

Genes whose perturbation gives this phenotype, continued:
- HMI1: null, classical genetics, elevated temperature (37°C) PMID:10077188; null, homozygous diploid, systematic mutation set, elevated temperature (37°C) PMID:18780730
- MRPS5: null, homozygous diploid, systematic mutation set, elevated temperature (37°C) PMID:18780730
- PAU4: overexpression, systematic mutation set, elevated temperature (39°C), exacerbates toxicity PMID:27693355
- RAD54: null, homozygous diploid, systematic mutation set, elevated temperature (37°C) PMID:18780730; null, systematic mutation set, elevated temperature (39°C), medium heat-sensitivity PMID:20398213
- GCD11: reduction of function, classical genetics, minimal synthetic dextrose (SD) | elevated temperature (37°C PMID:28055140
- GON7: null, systematic mutation set, elevated temperature (39°C), strong heat-sensitivity; absence of growth PMID:20398213
- NUP57 (FG-nucleoporin NUP57): reduction of function, classical genetics PMID:16361228; conditional, large-scale survey, elevated temperature (37°C), no growth PMID:18439903
- TOM6: null, homozygous diploid, systematic mutation set, elevated temperature (37°C) PMID:18780730
- NUP120: null, classical genetics PMID:16361228; null, homozygous diploid, systematic mutation set, elevated temperature (37°C) PMID:18780730; null, systematic mutation set, elevated temperature (37°C) PMID:19638689
- VMA22: null, homozygous diploid, systematic mutation set, elevated temperature (37°C) PMID:18780730
- GPI2: conditional, classical genetics, elevated temperature (37°C) PMID:7502585
- RPL36B: null, homozygous diploid, systematic mutation set, elevated temperature (37°C) PMID:18780730
- GPI17: conditional, large-scale survey, elevated temperature (37°C), no growth PMID:18439903
- RHO1: conditional, homozygous diploid, elevated temperature (37°C), mutant cells halt growth and cell division, with a rapid loss of viability; growth arrest is suppres PMID:8195291; conditional, classical genetics, elevated temperature (37°C), heat sensitivity is not followed by cell lysis in rho1B group mutants in contrast to those of rho1A; PMID:11574532; conditional, classical genetics, elevated temperature (37°C), heat sensitivity is followed by cell lysis in rho1A group mutants; similar results with rho1-2 PMID:11574532; 1 more
- RPL5: conditional, large-scale survey, elevated temperature, no growth PMID:18439903; null, heterozygous diploid, systematic mutation set, elevated temperature (37°C) PMID:18780730; conditional, classical genetics, elevated temperature (37°C) PMID:10673025
- YIL067C: null, homozygous diploid, systematic mutation set, elevated temperature (37°C) PMID:18780730
- RKM3: null, systematic mutation set, elevated temperature (39°C), weak heat-sensitivity; formation of smaller colonies than WT PMID:20398213
- SCP160: null, systematic mutation set, elevated temperature (39°C), strong heat-sensitivity; absence of growth PMID:20398213
- SIP2: overexpression, classical genetics, heat shock (53°C) PMID:32571355
- SPN1: null, heterozygous diploid, systematic mutation set, elevated temperature (37°C) PMID:18780730; conditional, classical genetics, elevated temperature (38°C) PMID:20875428; conditional, classical genetics, elevated temperature (37°C) PMID:21094070; 1 more
- DGK1: overexpression, classical genetics PMID:18458076
- SAP30 (Sap30p): null, systematic mutation set, elevated temperature (39°C), strong heat-sensitivity; absence of growth PMID:20398213
- SLT2 (mitogen-activated serine/threonine-protein kinase SLT2): null, classical genetics, elevated temperature (37°C), increased lysis at elevated temperatures; suppressed by sorbitol (1 M) PMID:8386319; null, classical genetics, elevated temperature (37°C), increased cell lysis at the elevated temperature; suppressed by sorbitol (1 M) PMID:1779770; null, classical genetics, elevated temperature (37°C), increased heat sensitivity, and an autolytic lethal phenotype due to loss of cell integrity PMID:8232202; 5 more
- HEM12: conditional, classical genetics, glycerol | restrictive temperature (38°C), hem12-K8A mutation does not affect stability of Hem12p but negatively affects its activity or intera PMID:26317124
- SUA5: null, classical genetics, elevated temperature (37°C), synergistic effect in sua5 elp3 double mutant with reduced growth at 30°C PMID:32085421
- YME1: null, homozygous diploid, systematic mutation set, elevated temperature (37°C) PMID:18780730; null, systematic mutation set, elevated temperature (37°C) PMID:19638689; null, systematic mutation set, elevated temperature (39°C), medium heat-sensitivity PMID:20398213
- ATP10: null, homozygous diploid, systematic mutation set, elevated temperature (37°C) PMID:18780730
- TFB5: null, classical genetics, elevated temperature (37°C) PMID:16510898; null, homozygous diploid, systematic mutation set, elevated temperature (37°C) PMID:18780730
- BTS1: null, homozygous diploid, systematic mutation set, elevated temperature (37°C) PMID:18780730
- TOK1: null, systematic mutation set, elevated temperature (39°C), weak heat-sensitivity; formation of smaller colonies than WT PMID:20398213
- COX19: null, systematic mutation set, elevated temperature (39°C), weak heat-sensitivity; formation of smaller colonies than WT PMID:20398213
- RPL39: null, homozygous diploid, systematic mutation set, elevated temperature (37°C) PMID:18780730
- RAD5: null, homozygous diploid, systematic mutation set, elevated temperature (37°C) PMID:18780730
- RIB3: conditional, large-scale survey, elevated temperature (37°C), no growth PMID:18439903
- PMR1: null, homozygous diploid, systematic mutation set, elevated temperature (37°C) PMID:18780730; null, systematic mutation set, elevated temperature (39°C), strong heat-sensitivity; absence of growth PMID:20398213
- CTP1: null, homozygous diploid, systematic mutation set, elevated temperature (37°C) PMID:18780730
- IES2: null, homozygous diploid, systematic mutation set, elevated temperature (37°C) PMID:18780730; null, systematic mutation set, elevated temperature (37°C) PMID:19638689
- FCF1: conditional, large-scale survey, elevated temperature (37°C), no growth PMID:18439903
- PDS5: conditional, classical genetics, elevated temperature (37°C) PMID:11062262; conditional, classical genetics, elevated temperature (33°C) PMID:24485833
- RRG1: null, homozygous diploid, systematic mutation set, elevated temperature (37°C) PMID:18780730
- PEX3: null, homozygous diploid, systematic mutation set, elevated temperature (37°C) PMID:18780730
- VPS71: null, homozygous diploid, systematic mutation set, elevated temperature (37°C) PMID:18780730
- SKY1 (serine/threonine protein kinase SKY1): reduction of function, systematic mutation set, elevated temperature (42°C) PMID:34663920
- YER084W: null, systematic mutation set, elevated temperature (37°C) PMID:19638689
- GUF1: null, classical genetics, elevated temperature (37°C) PMID:26486472
- AUR1: conditional, classical genetics, elevated temperature (39°C) PMID:41619027
- SWM1: null, classical genetics, elevated temperature (37°C), doubling time increased from 98 to 188 min; 30% of mutant cells arrest as large-budded cells in the  PMID:15060174; null, homozygous diploid, systematic mutation set, elevated temperature (37°C) PMID:18780730; null, systematic mutation set, elevated temperature (37°C) PMID:19638689; 1 more
- IWR1: null, homozygous diploid, systematic mutation set, elevated temperature (37°C) PMID:18780730; null, systematic mutation set, elevated temperature (37°C) PMID:19638689
- DCC1: null, homozygous diploid, systematic mutation set, elevated temperature (37°C) PMID:18780730
- RPS30A: null, homozygous diploid, systematic mutation set, elevated temperature (37°C) PMID:18780730
- SEC1: conditional, classical genetics, elevated temperature (37°C) PMID:377286; conditional, classical genetics, elevated temperature (37°C) PMID:21119007
- MDM12: null, homozygous diploid, systematic mutation set, elevated temperature (37°C) PMID:18780730
- SWI4: null, classical genetics, restrictive temperature (37°C) PMID:9305635; null, homozygous diploid, systematic mutation set, elevated temperature (37°C) PMID:18780730; reduction of function, systematic mutation set, elevated temperature (37°C) PMID:34663920; 2 more
- FZO1 (mitofusin): conditional, classical genetics, non-fermentable carbon source | elevated temperature (37°C), unable to grow at elevated temperature on glycerol-containing media PMID:9786948; null, homozygous diploid, systematic mutation set, elevated temperature (37°C) PMID:18780730
- PUP2: conditional, large-scale survey, elevated temperature (37°C), no growth PMID:18439903
- SLM3 (tRNA-5-taurinomethyluridine 2-sulfurtransferase): null, homozygous diploid, systematic mutation set, elevated temperature (37°C) PMID:18780730
- ASF1: conditional, classical genetics PMID:15840725; null, homozygous diploid, systematic mutation set, elevated temperature (37°C) PMID:18780730; null, systematic mutation set, elevated temperature (37°C) PMID:19638689; 1 more
- TCO89: null, classical genetics, elevated temperature (37°C) PMID:16923813; null, homozygous diploid, systematic mutation set, elevated temperature (37°C) PMID:18780730; null, classical genetics, elevated temperature (37°C) PMID:22328503
- NOT5: null, homozygous diploid, systematic mutation set, elevated temperature (37°C) PMID:18780730
- MSF1: null, homozygous diploid, systematic mutation set, elevated temperature (37°C) PMID:18780730
- ARF1: null, homozygous diploid, systematic mutation set, elevated temperature (37°C) PMID:18780730; null, systematic mutation set, elevated temperature (39°C), strong heat-sensitivity; absence of growth PMID:20398213
- SPO7: null, homozygous diploid, systematic mutation set, elevated temperature (37°C) PMID:18780730; null, systematic mutation set, elevated temperature (37°C) PMID:19638689; reduction of function, classical genetics, elevated temperature (37°C) PMID:37030502
- KEG1: conditional, large-scale survey, elevated temperature (37°C), no growth PMID:18439903
- BPL1: conditional, large-scale survey, elevated temperature (37°C), no growth PMID:18439903
- MON2: null, homozygous diploid, systematic mutation set, elevated temperature (37°C) PMID:18780730
- CBP2: null, homozygous diploid, systematic mutation set, elevated temperature (37°C) PMID:18780730; overexpression, systematic mutation set, elevated temperature (39°C), exacerbates toxicity PMID:27693355
- RPS23A: null, homozygous diploid, systematic mutation set, elevated temperature (37°C) PMID:18780730
- TCP1: conditional, classical genetics, elevated temperature (37°C) PMID:7908441; conditional, classical genetics, elevated temperature (37°C), temperature sensitivity suppressed by the addition of 1M sorbitol or overexpression of PKC1 PMID:34377964
- RGD1: null, classical genetics, elevated temperature (39°C) PMID:33508381
- SCD5: conditional, classical genetics, elevated temperature (37°C) PMID:8688556; null, classical genetics, elevated temperature (37°C) PMID:8688556; conditional, classical genetics, elevated temperature (37°C) PMID:12356757; 2 more
- INN1: conditional, large-scale survey, elevated temperature (34°C), no growth PMID:18439903
- BBC1 (Bbc1p): null, homozygous diploid, systematic mutation set, elevated temperature (37°C) PMID:18780730
- HHY1: null, systematic mutation set, elevated temperature (37°C) PMID:19638689; null, systematic mutation set, elevated temperature (39°C), strong heat-sensitivity; absence of growth PMID:20398213
- VAC7: null, classical genetics, elevated temperature (38°C) PMID:11950935; null, homozygous diploid, systematic mutation set, elevated temperature (37°C) PMID:18780730
- MAK16: conditional, classical genetics, elevated temperature (37°C), decreased levels of 25S and 5.8S rRNA under non-permissive conditions PMID:16710831; conditional, large-scale survey, elevated temperature (37°C), no growth PMID:18439903
- GPN2: conditional, large-scale survey, elevated temperature (34°C), no growth PMID:18439903; conditional, classical genetics, elevated temperature (37°C) PMID:23267056; conditional, classical genetics, elevated temperature (34°C) PMID:34180355
- CDC28: conditional, classical genetics, elevated temperature (35°C) PMID:7002718; conditional, classical genetics, elevated temperature (38°C) PMID:3540606; conditional, classical genetics, restrictive temperature (41.5°C) PMID:2190433; 1 more
- OPI9: null, systematic mutation set, elevated temperature (39°C), strong heat-sensitivity; absence of growth PMID:20398213
- ABP1: overexpression, systematic mutation set, elevated temperature (39°C), exacerbates toxicity PMID:27693355
- NUP133 (Nup133p): null, classical genetics, elevated temperature (37°C) PMID:10375630; null, homozygous diploid, systematic mutation set, elevated temperature (37°C) PMID:18780730; null, systematic mutation set, elevated temperature (37°C) PMID:19638689
- RTT107: null, homozygous diploid, systematic mutation set, elevated temperature (37°C) PMID:18780730
- RPS2: null, heterozygous diploid, systematic mutation set, elevated temperature (37°C) PMID:18780730
- BFR2: conditional, large-scale survey, elevated temperature (34°C), no growth PMID:18439903
- PRP8: conditional, classical genetics, elevated temperature (33°C) PMID:17388687; conditional, classical genetics, elevated temperature (36°C) PMID:5488085; reduction of function, classical genetics, elevated temperature (37°C) PMID:26968627; 2 more
- YOR364W: null, systematic mutation set, elevated temperature (37°C) PMID:19638689
- NIC96: conditional, classical genetics, elevated temperature (37°C) PMID:7828598
- RGA1: null, homozygous diploid, systematic mutation set, elevated temperature (37°C) PMID:18780730
- RPD3: null, systematic mutation set, elevated temperature (39°C), strong heat-sensitivity; absence of growth PMID:20398213; reduction of function, systematic mutation set, elevated temperature (42°C) PMID:34663920
- EAF7: null, homozygous diploid, systematic mutation set, elevated temperature (37°C) PMID:18780730
- EST1 (Est1p): null, systematic mutation set, elevated temperature (39°C), strong heat-sensitivity; absence of growth PMID:20398213
- ECM33: null, classical genetics, elevated temperature (37°C) PMID:12583915; unspecified, classical genetics, elevated temperature (37°C) PMID:12583915; null, homozygous diploid, systematic mutation set, elevated temperature (37°C) PMID:18780730; 1 more
- PGD1 (Pgd1p): null, homozygous diploid, systematic mutation set, elevated temperature (37°C) PMID:18780730; null, systematic mutation set, elevated temperature (37°C) PMID:19638689
- CSM1: null, homozygous diploid, systematic mutation set, elevated temperature (37°C) PMID:18780730
- MCM3: conditional, classical genetics, elevated temperature (38°C), lethal arrest as large-budded cells with undivided nuclei PMID:8224843
- NSE4: conditional, large-scale survey, elevated temperature (37°C), no growth PMID:18439903
- GET1: null, classical genetics, elevated temperature (39°C) PMID:18724936; null, homozygous diploid, systematic mutation set, elevated temperature (37°C) PMID:18780730; null, systematic mutation set, elevated temperature (39°C), strong heat-sensitivity; absence of growth PMID:20398213; 1 more
- SGS1: null, homozygous diploid, systematic mutation set, elevated temperature (37°C) PMID:18780730
- SLM4: null, homozygous diploid, systematic mutation set, elevated temperature (37°C) PMID:18780730
- PTC2: null, classical genetics, glucose (2%) | elevated temperature (37°C) PMID:30516470
- BCY1: null, classical genetics, elevated temperature (37°C) PMID:2823100; null, homozygous diploid, systematic mutation set, elevated temperature (37°C) PMID:18780730
- RPS17A: null, homozygous diploid, systematic mutation set, elevated temperature (37°C) PMID:18780730
- TIM9: conditional, classical genetics, elevated temperature (37°C) PMID:12656987; conditional, classical genetics, elevated temperature (37°C) PMID:19037098
- TYS1: conditional, classical genetics, elevated temperature (34°C) PMID:11359929
- YLR317W: conditional, large-scale survey, elevated temperature (30°C), no growth PMID:18439903
- ATP18 (F1F0 ATP synthase subunit i): overexpression, systematic mutation set, elevated temperature (39°C), exacerbates toxicity PMID:27693355
- TSR4: conditional, large-scale survey, elevated temperature (37°C), no growth PMID:18439903; conditional, classical genetics, elevated temperature (37°C) PMID:31182640; conditional, classical genetics, elevated temperature (37°C) PMID:31062022
- ACO1: null, homozygous diploid, systematic mutation set, elevated temperature (37°C) PMID:18780730
- CDH1: null, homozygous diploid, systematic mutation set, elevated temperature (37°C) PMID:18780730
- MET8 (bifunctional precorrin-2 dehydrogenase/sirohydrochlorin ferrochelatase MET8): overexpression, systematic mutation set, elevated temperature (39°C), exacerbates toxicity PMID:27693355
- BUD25: null, homozygous diploid, systematic mutation set, elevated temperature (37°C) PMID:18780730
- PKC1 (protein kinase C): conditional, classical genetics, YEPD | elevated temperature (37°C) PMID:8065337; null, classical genetics, elevated temperature (37°C), elevated temperature results in cell lysis PMID:11574532
- MRPL51: null, homozygous diploid, systematic mutation set, elevated temperature (37°C) PMID:18780730; null, classical genetics, elevated temperature (37°C) PMID:31374566
- SEC12: conditional, classical genetics, elevated temperature (33°C) PMID:32958726
- IPP1: conditional, large-scale survey, elevated temperature (37°C), no growth PMID:18439903
- RTT101: null, homozygous diploid, systematic mutation set, elevated temperature (37°C) PMID:18780730
- RFA2: conditional, classical genetics, elevated temperature (37°C) PMID:7500336
- CNM67: null, homozygous diploid, systematic mutation set, elevated temperature (37°C) PMID:18780730
- PLP2: null, classical genetics, elevated temperature (34°C) PMID:17429077
- MMR1 (Mmr1p): null, homozygous diploid, systematic mutation set, elevated temperature (37°C) PMID:18780730
- VPS15: null, classical genetics, elevated temperature (37°C) PMID:1988155; null, homozygous diploid, systematic mutation set, elevated temperature (37°C) PMID:18780730
- TAF12: conditional, classical genetics, elevated temperature (37°C) PMID:10751405; conditional, classical genetics, elevated temperature (37°C) PMID:12840001; null, heterozygous diploid, systematic mutation set, elevated temperature (37°C) PMID:18780730
- RTS1 (protein phosphatase 2A regulatory subunit RTS1): null, classical genetics, elevated temperature (38°C) PMID:7565713; null, homozygous diploid, systematic mutation set, elevated temperature (37°C) PMID:18780730; null, systematic mutation set, elevated temperature (37°C) PMID:19638689; 1 more
- PRP40: conditional, large-scale survey, elevated temperature (37°C), no growth PMID:18439903
- MEC1 (protein kinase MEC1): conditional, classical genetics, restrictive temperature (37°C) PMID:23934994; reduction of function, classical genetics, elevated temperature (33°C) PMID:30130531; reduction of function, classical genetics, elevated temperature (37°C) PMID:33742106
- NCL1: null, classical genetics, elevated temperature (37°C) PMID:19806183; null, systematic mutation set, elevated temperature (39°C), strong heat-sensitivity; absence of growth PMID:20398213; overexpression, systematic mutation set, elevated temperature (39°C), exacerbates toxicity PMID:27693355
- POB3: conditional, classical genetics, elevated temperature (37°C) PMID:10924459
- UGA1: null, classical genetics, elevated temperature (45°C), decreased resistance to heat stress PMID:23740823
- RBK1: null, homozygous diploid, systematic mutation set, elevated temperature (37°C) PMID:18780730
- GRS1: conditional, large-scale survey, elevated temperature (32°C), no growth; slow growth at 30 deg C PMID:18439903
- XRS2: null, homozygous diploid, systematic mutation set, elevated temperature (37°C) PMID:18780730
- SDO1: null, classical genetics, elevated temperature (37°C), temperature sensitive; treatment with iron chelator BPS does not reverse this defect PMID:32944219
- NBP2: null, homozygous diploid, systematic mutation set, elevated temperature (37°C) PMID:18780730; null, systematic mutation set, elevated temperature (37°C) PMID:19638689
- OKP1 (Okp1p): conditional, classical genetics, elevated temperature (35°C) PMID:23637466
- RXT2: null, homozygous diploid, systematic mutation set, elevated temperature (37°C) PMID:18780730
- ICP55: null, homozygous diploid, systematic mutation set, elevated temperature (37°C) PMID:18780730
- PDL32: overexpression, systematic mutation set, elevated temperature (39°C), exacerbates toxicity PMID:27693355
- SLG1: null, homozygous diploid, restrictive temperature (37°C) PMID:9305635; null, homozygous diploid, systematic mutation set, elevated temperature (37°C) PMID:18780730; null, systematic mutation set, elevated temperature (37°C) PMID:19638689
- ACC1: null, heterozygous diploid, systematic mutation set, elevated temperature (37°C) PMID:18780730; conditional, classical genetics, elevated temperature (37°C) PMID:37563253
- SLA1: null, classical genetics, elevated temperature (37°C) PMID:8335689; null, homozygous diploid, systematic mutation set, elevated temperature (37°C) PMID:18780730; null, systematic mutation set, elevated temperature (37°C) PMID:19638689; 4 more
- SEC63: conditional, classical genetics, elevated temperature (37°C) PMID:3072198; conditional, classical genetics, elevated temperature (37°C) PMID:2687285
- TOG1: overexpression, systematic mutation set, elevated temperature (39°C), exacerbates toxicity PMID:27693355
- PRM8: null, systematic mutation set, elevated temperature (37°C) PMID:19638689
- PSF3: conditional, classical genetics, elevated temperature (37°C), no growth PMID:18439903
- MRH4: null, classical genetics, elevated temperature (37°C) PMID:10077188; null, homozygous diploid, systematic mutation set, elevated temperature (37°C) PMID:18780730
- GNA1: conditional, large-scale survey, elevated temperature (34°C), no growth PMID:18439903
- KTI12: null, classical genetics, elevated temperature (38°C) PMID:11296232; null, homozygous diploid, systematic mutation set, elevated temperature (37°C) PMID:18780730; null, systematic mutation set, elevated temperature (37°C) PMID:19638689; 1 more
- ATG40: null, homozygous diploid, systematic mutation set, elevated temperature (37°C) PMID:18780730
- YEL045C: null, systematic mutation set, elevated temperature (37°C) PMID:19638689
- TED1: null, systematic mutation set, elevated temperature (39°C), weak heat-sensitivity; formation of smaller colonies than WT PMID:20398213
- RNR4: null, homozygous diploid, systematic mutation set, elevated temperature (37°C) PMID:18780730
- INA22: null, homozygous diploid, systematic mutation set, elevated temperature (37°C) PMID:18780730
- KAP120: null, homozygous diploid, systematic mutation set, elevated temperature (37°C) PMID:18780730
- ADH4: null, systematic mutation set, elevated temperature (39°C), weak heat-sensitivity; formation of smaller colonies than WT PMID:20398213
- MTG1: null, homozygous diploid, systematic mutation set, elevated temperature (37°C) PMID:18780730
- RPL7A: null, homozygous diploid, systematic mutation set, elevated temperature (37°C) PMID:18780730
- EMC4: conditional, classical genetics, elevated temperature (37°C) PMID:32494008; null, classical genetics, elevated temperature (37°C) PMID:32494008
- CBP1: null, systematic mutation set, elevated temperature (39°C), weak heat-sensitivity; formation of smaller colonies than WT PMID:20398213
- NIP100: null, homozygous diploid, systematic mutation set, elevated temperature (37°C) PMID:18780730; null, systematic mutation set, elevated temperature (39°C), medium heat-sensitivity PMID:20398213
- SUA7: reduction of function, classical genetics, elevated temperature (35.5°C) PMID:10733531
- GIM5: null, homozygous diploid, systematic mutation set, elevated temperature (37°C) PMID:18780730
- HIM1: null, homozygous diploid, systematic mutation set, elevated temperature (37°C) PMID:18780730
- TFG1: conditional, classical genetics, elevated temperature (37°C) PMID:15572698; conditional, classical genetics, elevated temperature (37°C), Also observed for tfg1-G363E and, to a lesser extent, tfg1-G363K and tfg1-G363R PMID:16147988
- POF1: null, classical genetics, elevated temperature (37°C) PMID:22204397
- YRO2: overexpression, systematic mutation set, elevated temperature (39°C), exacerbates toxicity PMID:27693355
- MKK1: reduction of function, systematic mutation set, elevated temperature (42°C) PMID:34663920
- GAS1: null, homozygous diploid, systematic mutation set, elevated temperature (37°C) PMID:18780730; null, systematic mutation set, elevated temperature (37°C) PMID:19638689; null, classical genetics, sensitivity to high temperature, confirming that the enzymatically inactive mutant exhibits the clas PMID:19541632; 2 more
- ERG11: null, heterozygous diploid, systematic mutation set, elevated temperature (37°C) PMID:18780730
- PEX4: null, homozygous diploid, systematic mutation set, elevated temperature (37°C) PMID:18780730
- RRG7: null, homozygous diploid, systematic mutation set, elevated temperature (37°C) PMID:18780730
- POP7: conditional, large-scale survey, elevated temperature (37°C), slow growth PMID:18439903
- RPS4A: null, homozygous diploid, systematic mutation set, elevated temperature (37°C) PMID:18780730
- SPC97: conditional, classical genetics, elevated temperature (35°C) PMID:9130700; conditional, classical genetics, elevated temperature (33°C) PMID:9130700; conditional, classical genetics, elevated temperature (37°C) PMID:21573187
- TKL1: null, homozygous diploid, systematic mutation set, elevated temperature (37°C) PMID:18780730
- TIF5: conditional, classical genetics, elevated temperature (37°C) PMID:10689193; conditional, classical genetics, elevated temperature (37°C), Similar results seen for tif5-7A and for several other C-terminal domain mutant alleles: tif5-F364S, PMID:15964804
- NAT3: null, classical genetics, elevated temperature (37°C) PMID:10545125; null, homozygous diploid, systematic mutation set, elevated temperature (37°C) PMID:18780730; null, systematic mutation set, elevated temperature (37°C) PMID:19638689
- SOD2: null, classical genetics, elevated temperature (37°C) PMID:17575910; null, homozygous diploid, systematic mutation set, elevated temperature (37°C) PMID:18780730
- MAL33 (transcription factor MAL33): null, homozygous diploid, systematic mutation set, elevated temperature (37°C) PMID:18780730
- TOM20: null, classical genetics, elevated temperature (37°C) PMID:8132642
- APE3 (aminopeptidase Y): null, homozygous diploid, systematic mutation set, elevated temperature (37°C) PMID:18780730
- PRM3: null, systematic mutation set, elevated temperature (39°C), medium heat-sensitivity PMID:20398213
- FRQ1: conditional, classical genetics, elevated temperature (35°C), inviable at 35°C; rescued by PIK1 expression PMID:10559922
- TOD6: overexpression, systematic mutation set, elevated temperature (39°C), exacerbates toxicity PMID:27693355
- SPO11: conditional, classical genetics, elevated temperature (35°C) PMID:16816949
- ERV14: null, homozygous diploid, systematic mutation set, elevated temperature (37°C) PMID:18780730
- TAF13: conditional, classical genetics, elevated temperature (37°C) PMID:10864925; conditional, classical genetics, elevated temperature (37°C) PMID:12840001
- SWD1: null, homozygous diploid, systematic mutation set, elevated temperature (37°C) PMID:18780730; null, systematic mutation set, elevated temperature (39°C), medium heat-sensitivity PMID:20398213
- NSE3: conditional, large-scale survey, elevated temperature (37°C), no growth PMID:18439903
- SWC5: null, homozygous diploid, systematic mutation set, elevated temperature (37°C) PMID:18780730
- EFM3: null, systematic mutation set, elevated temperature (37°C) PMID:19638689
- RGD3 (Rgd3p): null, systematic mutation set, elevated temperature (39°C), weak heat-sensitivity; formation of smaller colonies than WT PMID:20398213
- DUN1: null, homozygous diploid, systematic mutation set, elevated temperature (37°C) PMID:18780730
- PRP2: conditional, classical genetics, elevated temperature (30°C) PMID:17388687; conditional, classical genetics, elevated temperature (36°C) PMID:5488085
- RPS21B: null, homozygous diploid, systematic mutation set, elevated temperature (37°C) PMID:18780730; null, systematic mutation set, elevated temperature (39°C), medium heat-sensitivity PMID:20398213
- HUR1: null, homozygous diploid, systematic mutation set, elevated temperature (37°C) PMID:18780730; null, systematic mutation set, elevated temperature (39°C), strong heat-sensitivity; absence of growth PMID:20398213
- SEC26: null, heterozygous diploid, systematic mutation set, elevated temperature (37°C) PMID:18780730
- IMP2: null, homozygous diploid, systematic mutation set, elevated temperature (37°C) PMID:18780730
- PRP46: conditional, large-scale survey, elevated temperature (37°C), no growth PMID:18439903
- MIF2: conditional, classical genetics, elevated temperature (37°C) PMID:8408221; conditional, classical genetics, elevated temperature (37°C) PMID:14581449; conditional, classical genetics, elevated temperature (37°C), decreased growth at elevated temperature PMID:18701705; 4 more
